Gene list: brain infarction
Species: Homo sapiens
Database: Harmonizome dataset GAD Gene-Disease Associations
Set type: disease
Association: gene-disease associations curated from genetic association studies
Measurement: genetic association by data aggregation from genome-wide association and other genetic association studies

Genes (11):
- APOE (apolipoprotein E)
- CYBA (cytochrome b-245 alpha chain)
- F8 (coagulation factor VIII)
- LPL (lipoprotein lipase)
- MTHFR (methylenetetrahydrofolate reductase)
- NOS2 (nitric oxide synthase 2)
- NOS3 (nitric oxide synthase 3)
- PDE4D (phosphodiesterase 4D)
- PRKCH (protein kinase C eta)
- THBD (thrombomodulin)
- TLR4 (toll like receptor 4)
